# ZNF639 (zinc finger protein 639)

Organism: Homo sapiens
Source: ChEA3 tissue library, hematopoietic
Content: genes co-expressed with the factor in samples of this tissue

Co-expressed genes (300):
RPS12P31, RPL29P7, AC006116.14, TMEM72, ANKRD26P4, RPS24P14, RP11-307A17.2, NUTF2P8, CYCSP2, RP11-747H12.7, NOX4, MESTP3, GABRB3, AC009967.3, KLHL31, NOS1, PBOV1, LIMS3, FAM9A, HAMP, PAQR5, CHDH, SSTR2, RPS10P2, SLITRK2,
HNRNPA1P5, TSPAN10, PTGR2, CTD-2026G22.1, IFT22, ZNF321P, PLPP2, MRO, RP4-813F11.3, RP11-421H10.2, ALDH7A1P2, IGLJ4, RPS20P22, ZNF532, MOB1AP1, OR8K4P, KB-1582A10.2, LRRC74B, AC092162.2, PCDHB1, CTD-2314B22.2, TLE2, ZNF556, IFNA22P, CAMK2B,
PDE4C, DRAXIN, RP11-351I21.7, RP11-374M1.9, MEIOC, HCAR1, NTRK2, CNKSR3, SOD3, MAST1, LIMS4, VDAC1P13, COPS8P3, MORN3, LRRC52, CTD-2545G14.2, RP11-476I15.5, TRAJ6, FBXO27, RP6-24A23.6, TMEM238L, CTD-2315A10.2, FAM227A, CTB-25J19.1, AC096664.2,
RP11-322A17.3, MLXIPL, PLA2G4C, DPPA2P2, LRTM1, SULT2A1, ZNF439, KCNE4, SH2D3A, TIPE3, RP11-302K17.3, GGT6, TFAP4, PLXDC1, ARPIN, SACK1F, ZNF225, TSLIG3C, RPL12P22, PRKN, VSTM4, PKD1L2, CTC-457E21.7, RP11-75A5.1, RP11-617J18.1,
RP11-105L10.1, CYP3A137P, CH17-223I5.7, RP5-1193P9.2, IGHVII-62-1, CT47A6, RP11-17E15.1, RP11-529J17.5, AC087651.1, AC005042.1, AC006499.9, AC007322.5, AC008622.1, AC008641.1, AC011380.1, AC012363.1, AC016734.1, AC018902.1, AC022210.1, AC026449.1, AC055866.1, AC069499.1, AC073130.2, AC091304.1, AC098784.1,
AC104581.1, AC105009.1, AC126407.1, AL049872.1, AL138751.1, AL158839.1, AL356135.1, AP001888.1, CR759815.1, CR847794.1, CT476828.15, CT476828.7, CT476828.8, CTD-2031P19.4, GU182354.5, GU182358.3, HCG19P, IGHD1-1, IGHD1-14, IGHD1-20, IGHD1-26, IGHD1-7, IGHD1OR15-1A, IGHD1OR15-1B, IGHD2-21,
IGHD4-11, IGHD4-17, IGHD4-23, IGHD4-4, IGHD4OR15-4A, IGHD4OR15-4B, IGHD5-12, IGHD5-18, IGHD5-24, IGHD5-5, IGHD5OR15-5A, IGHD5OR15-5B, IGHD6-13, IGHD6-19, IGHD6-25, IGHD6-6, IGHD7-27, IGHV1OR16-2, IGHVIII-22-2, KRT18P53, NMTRS-TGA3-1, RP1-66C13.2, RP11-145M9.2, RP11-157B13.10, RP11-23E10.5,
RP11-324E6.8, RP11-395E19.5, RP11-432M8.4, RP11-435I10.6, RP11-467N20.8, RP11-552E4.4, RP6-166C19.17, RP6-166C19.18, RP6-166C19.20, RP6-166C19.23, RPL41P5, TRBD1, TRDD1, TRDD2, TRDD3, TSPY16P, USP9YP22, USP9YP24, WI2-1043J20.1, FXYD6P3, RP11-627K11.5, RP11-373F14.2, GS1-388B5.8, TSPY21P, RP11-483E23.12,
RP11-536P16.11, CH17-184J24.5, AL135842.1, TRAPPC2P9, AC087499.8, KRTAP5-14P, GU182353.5, RP13-177J6.1, RP13-177J6.2, CTD-2057D4.2, RP6-166C19.12, RP6-166C19.13, RP6-166C19.15, RP6-166C19.16, RP6-166C19.19, RP6-166C19.21, RP11-42I10.3, AC063956.1, AC063956.2, ELOCP13, RP1-37N7.7, RP11-507A3.1, DUX4L12, RP1-202I21.3, CTD-2579N5.4,
CTB-147N14.7, RP11-564H18.1, RP11-1236K1.11, OR9G2P, RP11-726G23.8, SLC52A1, TSPY18P, TSPY19P, RP11-485B17.12, GU182355.5, KRTAP9-11P, IQANK1, GU182354.3, AC010154.2, RP11-790L1.3, AC004386.3, AP000351.4, AC006335.10, AC009947.2, RP11-568A7.1, ZNF713, KSR1P1, RP11-492L8.1, RP4-608O15.3, MTND1P1,
RPS27AP14, RP5-1014O16.9, ELOCP5, RP1-232L24.5, RP11-153F5.2, RP11-144A16.4, RP11-1437A8.7, RP11-23E10.7, REXO1L4P, RP1-138A5.2, PRAMEF28P, RP11-932O9.3, AC137527.2, RP1-209B9.2, RP11-450H5.4, USP9YP8, RP5-901A4.5, RP11-160K17.1, HTN3, SLC25A1P2, GJC1, PLA2G12AP2, RP11-468N14.8, RP11-657G5.2, RP1-107N3.2,
ELOCP11, ELOCP16, RP11-475F14.1, GU182352.6, RP11-37O16.8, AGPAT5P1, RP11-521D12.4, RP11-167H9.1, IGKV3-34, ELOCP4, TAAR7P, RP11-700E23.3, MEF2AP1, RP4-667H12.4, MTCO3P46, AC007557.5, RIMS2, CTD-2194M22.1, PRR19, RBMY2XP, RP11-510N19.3, SLC51A, HES2, AC006445.1, WBP1LP5
